decreased protein localization to interphase microtubule bundle overlap
Schizosaccharomyces pombe, PomBase single-locus phenotype annotations

A cell phenotype observed during mitotic interphase in which the localization of a protein to the microtubule overlap of cytoplasmic microtubule bundles is decreased.

Identifier: FYPO:0007986
Parent terms: is a decreased protein localization to interphase microtubule

Genes whose perturbation gives this phenotype (1):
- alp7 (kinetochore-associated protein Alp7): mia1delta151-300 (partial_amino_acid_deletion, Not assayed or wild type, microscopy) PMID:19879140
